Organism: Mus musculus
Source: Gene Ontology annotations
Aspect: biological process
Evidence codes: IMP mutant phenotype

Genes annotated directly (1):
- Cd36 (CD36 molecule): involved in, IMP PMID:38198890

Further genes annotated to more specific terms (25):
- Klhdc10 (kelch domain containing 10)
- Pdcd10 (programmed cell death 10)
- Arl6ip5 (ADP-ribosylation factor-like 6 interacting protein 5)
- Mid1 (midline 1)
- Nod1 (nucleotide-binding oligomerization domain containing 1)
- Sema4c (sema domain, immunoglobulin domain (Ig), transmembrane domain (TM) and short cytoplasmic domain, (semaphorin) 4C)
- Clec7a (C-type lectin domain family 7, member a)
- Mapk8ip2 (mitogen-activated protein kinase 8 interacting protein 2)
- Hmgcr (3-hydroxy-3-methylglutaryl-Coenzyme A reductase)
- Taok2 (TAO kinase 2)
- Igfbp6 (insulin-like growth factor binding protein 6)
- Tgfb2 (transforming growth factor, beta 2)
- Taok1 (TAO kinase 1)
- Ripk2 (receptor (TNFRSF)-interacting serine-threonine kinase 2)
- Il1b (interleukin 1 beta)
- Taok3 (TAO kinase 3)
- Stk25 (serine/threonine kinase 25 (yeast))
- Scimp (SLP adaptor and CSK interacting membrane protein)
- Il1a (interleukin 1 alpha)
- Eif2ak2 (eukaryotic translation initiation factor 2-alpha kinase 2)
- Crhr2 (corticotropin releasing hormone receptor 2)
- Card9 (caspase recruitment domain family, member 9)
- Nod2 (nucleotide-binding oligomerization domain containing 2)
- Tlr4 (toll-like receptor 4)
- Inava (innate immunity activator)

GO term: positive regulation of stress-activated protein kinase signaling cascade
Any process that activates or increases the frequency, rate or extent of signaling via the stress-activated protein kinase signaling cascade.
Identifier: GO:0070304
Synonyms: positive regulation of SAPK signaling pathway; positive regulation of stress-activated protein kinase signaling pathway; positive regulation of stress-activated protein kinase signalling pathway; up regulation of stress-activated protein kinase signaling pathway; up-regulation of stress-activated protein kinase signaling pathway; upregulation of stress-activated protein kinase signaling pathway
Parent terms: is a regulation of stress-activated protein kinase signaling cascade; is a positive regulation of intracellular signal transduction
Regulates: positively regulates stress-activated protein kinase signaling cascade
Child terms with annotated genes: positive regulation of stress-activated MAPK cascade (25)
